Organism: Homo sapiens
Source: Probes & Drugs

Targets (5):
- CA1 (carbonic anhydrase 1): biochemical pActivity 5.26
- CA2 (carbonic anhydrase 2): biochemical pActivity 6.05
- CA4 (carbonic anhydrase 4): biochemical pActivity 5.08
- CA5A (carbonic anhydrase 5A): biochemical pActivity 4.98
- CA5B (carbonic anhydrase 5B): biochemical pActivity 5.55

Compound: PD186965
